# neuronal dense core vesicle

Organism: Bos taurus
Source: Gene Ontology annotations
Aspect: cellular component
Evidence codes: IEA electronic annotation; ISS sequence or structural similarity

A dense core vesicle (granule) that is part of a neuron. These vesicles typically contain neuropeptides. They can be found in all parts of neurons, including the soma, dendrites, axonal swellings (varicosities) and synaptic terminals.

Genes annotated directly (2):
- CHGA (chromogranin A): located in, IEA; ISS
- NPY (neuropeptide Y): located in, ISS; IEA

Genes annotated directly: is active in, IEA (10):
ADRB1, PLCB2, GNAI2, OPRD1, STXBP5L, DVL1, CACNA2D1, ADRB2, SCG2, P2RX2

Further genes annotated to more specific terms (4):
IGF1, PENK, VPS13A, PDYN

Identifier: GO:0098992
Parent terms: is a dense core granule
Child terms with annotated genes: neuronal dense core vesicle lumen (4)
